# PMC7781436-NIHMS1653552-supplement-Table S2.xlsx-Variably Expressed TFs-ZNF878 ZNF878

Organism: Homo sapiens
Source: Enrichr library Rummagene transcription factors
Set type: gene sets mined from supplementary tables of open-access papers
Resource: https://rummagene.com/

Genes (599):
ARID5A, ARID3A, ST18, MYT1, NEUROG2, ESR1, ZNF286B, LMX1A, ZBED3, FOXC1, BHLHE22, MYRFL, TWIST2, DBX2, SMAD6, PHOX2B, ZNF286A, HOXB6, ZIC2, FOXD4L6, IRF6, FOXB1, ETV1, CDX2, GATA3,
CREB3L1, IRF1, ZNF208, SIX2, TUB, FLI1, FOXQ1, NPAS4, ISL2, STAT4, AIRE, HOXC4, IRX3, GFI1, NANOGP1, HOXB5, ATF5, IRX1, SNAI3, EGR1, HES3, ARNT2, HOXA11, ZBTB21, ALX3,
TP63, E2F1, MKX, MEIS2, ZNF561, NFE2, SOX4, KLF2, SOX3, MEF2C, ISX, TEAD2, DLX3, RFX2, FOXO6, EMX1, ZNF711, NFIC, NFYB, TSC22D3, E2F2, TAL1, FOSB, MYRF, TEF,
HOXB9, HES6, N4BP3, ZNF469, JARID2, OTX1, THRA, ZNF878, MEIS3P1, RFX6, FOXO1, EBF4, ELF1, FOSL2, BMAL2, ZMAT1, SATB2, NFIB, NR6A1, JUND, MYT1L, TFAP2B, POU5F1B, GRHL1, HIC1,
RUNX2, HAND2, SOX9, EVX1, ZNF107, HIVEP2, ZNF704, HOXD13, HOXB4, PPARG, NR1I3, LEF1, MYB, HEY1, NR1H3, FOXS1, EBF3, ISL1, FOXF2, ZGLP1, ZBTB3, SP6, MNX1, DLX5, HOXB2,
ZNF667, MSX1, BATF2, DZIP1L, SMAD9, OLIG2, FBXO41, VDR, NHLH1, TULP1, MYCLP1, RARB, RXRG, NR2F1, NR4A3, PTF1A, MECOM, RFX8, TBX1, HOXC6, HMG20B, TEAD3, EGR4, ZNF536, NFATC4,
BMAL1, VAX2, LHX2, ONECUT2, NEIL3, MAF, PRDM14, KLF4, IKZF2, NCOA3, ZNF423, MITF, TBX2, FOXL2, ID4, ZNF394, ZSCAN10, TCF7L1, PLAGL1, SOHLH2, TOX2, E2F8, ETV6, SOX15, POU2F2,
CCDC169-SOHLH2, RORC, ZNF729, ARX, FEZF1, ZBTB25, SMAD7, NR0B2, ZBTB47, LHX4, SALL1, NFATC2, SOX7, RORB, CEBPB, SOX10, NFKB2, YBX2, ZEB1, BACH2, SOX6, KLF3, INSM1, HOXC8, ZNF524,
L3MBTL4, HES5, HOXA10, FOXE1, MAFA, SPIC, EGR3, SP8, ZFHX2, GATA5, NKX2-3, SP100, EOMES, FOXG1, WT1, TSHZ2, ZNF880, IRF8, NKX3-2, CSDC2, EMX2, BNC1, PHOX2A, NR1D2, TCF7,
TAL2, AFF2, NR2F2, DLX4, DLX1, NR5A2, NEUROD4, SPDEF, GATA2, MEIS3P2, CEBPA, ESR2, GATA1, ONECUT1, SCRT2, BHLHA15, ZNF48, NKX2-5, NR2E1, RELB, ZNF483, RORA, NR4A1, BCL11B, ZIC5,
FOXM1, TFAP2C, HLF, ZNF692, STAT5A, CREB3L3, SIX4, NEUROG1, OTX2, EN2, OLIG1, ASCL1, HLX, NFATC1, GATA4, FOXD3, FOXA2, NR3C2, ZBTB7C, HOXC13, GSX1, HOXD4, RBPJL, MEIS1, MYBL1,
HES1, ZNF521, TRERF1, ESRRB, RFX4, SOX21, LBX2, GATA6, WDHD1, NR4A2, SALL3, TEAD4, TWIST1, VAX1, ELK3, DMRT2, HOXD1, LZTS1, OVOL1, NANOG, POU4F1, SNAI1, HHEX, TCF4, HNF4A,
FOXF1, LYL1, CUX2, NANOGP8, ZEB2, NR1H4, TBX15, MESP1, AR, GLI2, MLXIPL, SIX1, TBXT, MXD1, LHX6, CDX1, OSR1, HOXA13, ID1, CERS3, SOX11, SP110, TSHZ3, LHX5, HOXD8,
EBF2, PRDM16, MEOX1, POU6F1, ZBTB32, ZNF366, MEIS3, MYBL2, PITX2, MAFK, HOXC11, HNF4G, BCL6B, ZNF683, NFE2L1, RUNX3, PRRX1, AFF3, SHOX2, FOXJ1, NR1I2, ERG, E2F7, FOXL1, GRHL3,
FOXD4L3, TP73, TFCP2L1, FOXA3, FOXO4, MAFF, SOX1, SOX2, HSF5, NKX6-2, HOXA2, NKX1-2, FOXA1, PROX1, NFIX, ELF3, ETV5, POU5F1, SP9, PDX1, NKX6-1, OLIG3, HMGB3, EGR2, NKX3-1,
FOXN1, E2F5, FOXD2, GLIS3, NOCT, TNFAIP3, ZIC1, TFAP2A, PAX6, NR0B1, MSC, IRF4, NFIA, PITX1, ZNF276, ETV4, JUN, KLF12, ZFP42, GBX2, ZNF821, ASCL2, TOX, KLF15, SP5,
HOXB13, SOX18, BCL11A, NEUROD6, HIVEP3, HES7, TFEB, SALL4, GLIS1, IKZF5, SP140, HOXA3, LMX1B, BHLHE41, IKZF1, PLAG1, HOXC10, POU3F4, ELF4, MEOX2, IRX4, FEV, GFI1B, FOXH1, FOXP1,
NPAS1, HEY2, DACH2, HOXC9, ZFHX4, BARX1, TBX6, PKNOX2, NKX2-2, BATF3, MYCL, DMRTA2, PURA, HOXA5, JUNB, CEBPD, EBF1, EHF, PAX3, ALX1, PAX9, GLI1, FEZF2, THRB, ZNF91,
TFAP2E, HES2, NEUROD1, TBX20, PRRX2, HOXC5, TBX10, FOS, RCOR2, TBX4, HOXA9, HOXA7, HOXB1, HIC2, ESRRA, REL, SIX3, TCF19, SOX17, POU3F3, TCF15, TBX18, ZFP57, PAX5, KDM5D,
ZNF831, ZBTB18, TBX3, TERF1, NR1D1, ATOH8, BATF, HMGA2, NFE2L3, FOXP3, FOSL1, FOXP2, ZNF436, SP140L, HESX1, YBX3, GRHL2, KLF6, DLX6, SOX5, RUNX1, HOXD9, ETS1, PAX7, HOXD10,
HOXA1, HOXD3, ARID3B, PEG3, ZNF99, POU6F2, PBX4, TBX21, HSF4, ATOH1, ZIC3, POU3F1, ZNF562, AHRR, SOX8, NPAS3, NEUROG3, TOX3, SPI1, BARX2, HIF3A, ATF3, ZIC4, SIM1, HOXB8,
SNAI2, LIN28A, PRDM6, GLMP, IRX2, ZBTB12, SATB1, TBX5, FOXD4L4, OSR2, MIXL1, RHOXF1, ZNF800, PITX3, PRDM1, ZBTB16, PAX8, GSC, KLF5, ZNF266, ZNF462, MAFB, IKZF3, HEYL, AHR,
MSX2, ZBTB20, POU2F3, NPAS2, ARID5B, HOXB3, TCF21, USF3, GLI3, ZNF189, DMRTA1, ZNF467, KLF10, FOXD4L5, IRX6, SALL2, PROX2, HOXD11, FOXD4, FOXD4L1, FOXC2, IRF7, HOXA4, HOXA6, HNF1A,
PRDM8, BNC2, GSX2, TFEC, HOPX, LIN28B, IRX5, POU3F2, IRF5, NKX2-6, NEUROD2, EPAS1, ESRRG, ID3, BCL6, ZFP36L2, SRY, HAND1, CREB5, NKX2-1, MYCN, PGR, DLX2, HMGA1

Study: PMC7781436
